Organism: Homo sapiens
Source: Enrichr library HuBMAP ASCTplusB augmented 2022
Set type: marker genes of a cell type
Resource: https://hubmapconsortium.github.io/ccf-asct-reporter/

Genes (104):
- ACTG1 (actin gamma 1)
- ACTR1A (actin related protein 1A)
- ADRM1 (ADRM1 26S proteasome ubiquitin receptor)
- AGR3 (anterior gradient 3, protein disulphide isomerase family member)
- AKAP14 (A-kinase anchoring protein 14)
- ALOX15 (arachidonate 15-lipoxygenase)
- ANKRD66 (ankyrin repeat domain 66)
- ATP5F1B (ATP synthase F1 subunit beta)
- BPIFB1 (BPI fold containing family B member 1)
- C11orf97 (chromosome 11 open reading frame 97)
- C1orf87 (chromosome 1 open reading frame 87)
- C6orf118 (chromosome 6 open reading frame 118)
- CAPN13 (calpain 13)
- CAPN8 (calpain 8)
- CAPS (calcyphosine)
- CAPSL (calcyphosine like)
- CCDC60 (coiled-coil domain containing 60)
- CD164L2 (CD164 molecule like 2)
- CDC37 (cell division cycle 37, HSP90 cochaperone)
- CFAP100 (cilia and flagella associated protein 100)
- CFAP126 (cilia and flagella associated protein 126)
- CFAP144 (cilia and flagella associated protein 144)
- CFAP276 (cilia and flagella associated protein 276)
- CFAP43 (cilia and flagella associated protein 43)
- CFAP52 (cilia and flagella associated protein 52)
- CFAP61 (cilia and flagella associated protein 61)
- CFAP65 (cilia and flagella associated protein 65)
- CFAP73 (cilia and flagella associated protein 73)
- CFAP77 (cilia and flagella associated protein 77)
- CFAP90 (cilia and flagella associated protein 90)
- CFAP91 (cilia and flagella associated protein 91)
- CFAP95 (cilia and flagella associated protein 95)
- CIBAR2 (CBY1 interacting BAR domain containing 2)
- CIMAP3 (ciliary microtubule associated protein 3)
- CIMIP1 (ciliary microtubule inner protein 1)
- CR392000.1
- CRACDL (CRACD like)
- CYP4B1 (cytochrome P450 family 4 subfamily B member 1)
- CYP4X1 (cytochrome P450 family 4 subfamily X member 1)
- DCTN2 (dynactin subunit 2)
- DNAAF1 (dynein axonemal assembly factor 1)
- DNAH12 (dynein axonemal heavy chain 12)
- DNAH9 (dynein axonemal heavy chain 9)
- DNAI1 (dynein axonemal intermediate chain 1)
- DNAI2 (dynein axonemal intermediate chain 2)
- DRC1 (dynein regulatory complex subunit 1)
- DRC7 (dynein regulatory complex subunit 7)
- DYDC2 (DPY30 domain containing 2)
- DYNLRB2 (dynein light chain roadblock-type 2)
- FAM216B (family with sequence similarity 216 member B)
- FAM81B (family with sequence similarity 81 member B)
- FOLR1 (folate receptor alpha)
- FOXJ1 (forkhead box J1)
- GAS2L2 (growth arrest specific 2 like 2)
- LDLRAD1 (low density lipoprotein receptor class A domain containing 1)
- LRRC10B (leucine rich repeat containing 10B)
- MAP3K19 (mitogen-activated protein kinase kinase kinase 19)
- MDH2 (malate dehydrogenase 2)
- MORN5 (MORN repeat containing 5)
- MRPL28 (mitochondrial ribosomal protein L28)
- MRPL37 (mitochondrial ribosomal protein L37)
- MS4A8 (membrane spanning 4-domains A8)
- PRR15L (proline rich 15 like)
- PRR29 (proline rich 29)
- PSMC5 (proteasome 26S subunit, ATPase 5)
- PSMD13 (proteasome 26S subunit, non-ATPase 13)
- PSMD4 (proteasome 26S subunit ubiquitin receptor, non-ATPase 4)
- PTPRT (protein tyrosine phosphatase receptor type T)
- PUF60 (poly(U) binding splicing factor 60)
- RBM4 (RNA binding motif protein 4)
- RIIAD1 (regulatory subunit of type II PKA R-subunit domain containing 1)
- RSPH1 (radial spoke head component 1)
- RSPH4A (radial spoke head component 4A)
- RUVBL2 (RuvB like AAA ATPase 2)
- SAXO2 (stabilizer of axonemal microtubules 2)
- SCGB1A1 (secretoglobin family 1A member 1)
- SCGB2A1 (secretoglobin family 2A member 1)
- SCGB3A1 (secretoglobin family 3A member 1)
- SCNN1A (sodium channel epithelial 1 subunit alpha)
- SCNN1B (sodium channel epithelial 1 subunit beta)
- SLC44A4 (solute carrier family 44 member 4)
- SMIM22 (small integral membrane protein 22)
- SNTN (sentan, cilia apical structure protein)
- SPAG17 (sperm associated antigen 17)
- SPAG6 (sperm associated antigen 6)
- SPMIP6 (sperm microtubule inner protein 6)
- SRD5A2 (steroid 5 alpha-reductase 2)
- STIP1 (stress induced phosphoprotein 1)
- STOML3 (stomatin like 3)
- TEKT1 (tektin 1)
- TEKT2 (tektin 2)
- TMEM125 (transmembrane protein 125)
- TPPP3 (tubulin polymerization promoting protein family member 3)
- TSPAN1 (tetraspanin 1)
- TUBA1A (tubulin alpha 1a)
- TUBA1B (tubulin alpha 1b)
- TUBB4B (tubulin beta 4B class IVb)
- UBXN10 (UBX domain protein 10)
- UQCRC1 (ubiquinol-cytochrome c reductase core protein 1)
- VWA3A (von Willebrand factor A domain containing 3A)
- VWA3B (von Willebrand factor A domain containing 3B)
- WFDC2 (WAP four-disulfide core domain 2)
- ZBBX (zinc finger B-box domain containing)
- ZMYND10 (zinc finger MYND-type containing 10)

Gene set: Submucosal Gland Ciliated Duct cells - Respiratory System
